Organism: Xenopus laevis
Source: Alliance of Genome Resources disease annotations
Evidence codes: IEA electronic annotation

Associated genes (1):
- trmt5.L (tRNA methyltransferase 5 L homeolog): implicated via orthology, IEA based on TRMT5 (Hsa)

Disease: combined oxidative phosphorylation deficiency 26
A combined oxidative phosphorylation deficiency that has material basis in homozygous or compound heterozygous mutation in the TRMT5 gene on chromosome 14q23.1.
Identifier: DOID:0111490
Synonyms: COMBINED OXIDATIVE PHOSPHORYLATION DEFECT TYPE 26; COXPD26; peripheral neuropathy with variable spasticity, exercise intolerance, and developmental delay; PNSED; TRMT5-RELATED CONDITION
Parent terms: is a autosomal recessive disease; is a combined oxidative phosphorylation deficiency
